microRNA set: positive regulation of ubiquitin-protein transferase activity (GO:0051443)
Species: Mus musculus
Database: miEAA, GO Annotations indirect mature

microRNAs (64):
- mmu-miR-3060-3p
- mmu-miR-743a-3p
- mmu-miR-298-5p
- mmu-miR-212-3p
- mmu-miR-292a-5p
- mmu-miR-743b-3p
- mmu-miR-15a-5p
- mmu-miR-132-3p
- mmu-miR-34c-5p
- mmu-miR-3065-5p
- mmu-miR-669a-3-3p
- mmu-miR-5101
- mmu-miR-130b-3p
- mmu-miR-376c-3p
- mmu-miR-1195
- mmu-miR-221-3p
- mmu-miR-182-5p
- mmu-miR-665-3p
- mmu-miR-3089-5p
- mmu-miR-25-3p
- mmu-miR-19b-3p
- mmu-miR-706
- mmu-miR-466i-3p
- mmu-miR-669a-3p
- mmu-miR-543-3p
- mmu-miR-449a-5p
- mmu-miR-484
- mmu-miR-301b-3p
- mmu-miR-223-3p
- mmu-miR-3069-5p
- mmu-miR-5134-5p
- mmu-miR-26a-5p
- mmu-miR-362-5p
- mmu-miR-148a-3p
- mmu-miR-449b
- mmu-miR-181a-5p
- mmu-miR-324-3p
- mmu-miR-425-5p
- mmu-miR-24-3p
- mmu-miR-27a-3p
- mmu-miR-709
- mmu-miR-222-3p
- mmu-miR-3964
- mmu-miR-340-5p
- mmu-miR-3084-3p
- mmu-miR-136-5p
- mmu-miR-152-3p
- mmu-let-7b-5p
- mmu-miR-804
- mmu-miR-24-2-5p
- mmu-miR-1928
- mmu-miR-130a-3p
- mmu-miR-149-5p
- mmu-miR-721
- mmu-miR-544-3p
- mmu-miR-669o-3p
- mmu-miR-290a-5p
- mmu-miR-5135
- mmu-miR-301a-3p
- mmu-miR-34b-5p
- mmu-miR-148b-3p
- mmu-miR-5107-5p
- mmu-miR-449c-5p
- mmu-miR-34a-5p
